abnormal neural crest cell migration
Mus musculus, Mouse Genome Informatics, Mammalian Phenotype annotations of single-gene genotypes

any anomaly in the dispersion of the transient and migratory group of cells that emerge from the dorsal region of the neural tube and migrate to many peripheral locations to form various tissues of the adult

Identifier: MP:0002950
Synonyms: abnormal NCC migration
Parent terms: is a abnormal cell migration; is a abnormal neural crest cell physiology
Child terms with annotated genes: abnormal melanoblast migration (3); abnormal cardiac neural crest cell migration (2); abnormal cranial neural crest cell migration (7); abnormal enteric neural crest cell migration (3); abnormal vagal neural crest cell migration (1); abnormal trunk neural crest cell migration (1)

Genes whose perturbation gives this phenotype (23):
- Aldh1a2 (aldehyde dehydrogenase family 1, subfamily A2): Aldh1a2<tm1Dll>/Aldh1a2<tm1Ipc> PMID:12563036
- Arb2a (ARB2 cotranscriptional regulator A): Arb2a<Tg(Tyr)TpNpin>/Arb2a<Tg(Tyr)TpNpin> PMID:29311329
- Capns1 (calpain, small subunit 1): Capns1<tm1Pag>/Capns1<tm1Pag> PMID:10825211
- Cfl1 (cofilin 1, non-muscle): Cfl1<tm1.2Wit>/Cfl1<tm1.2Wit> PMID:15649475
- Chd7 (chromodomain helicase DNA binding protein 7): Chd7<Gt(XK403)Byg>/Chd7<+> PMID:19855134
- Chrd (chordin): Chrd<tm1Emdr>/Chrd<tm1Emdr> PMID:12810603
- Efnb2 (ephrin B2): Efnb2<tm1Kln>/Efnb2<tm1Kln> PMID:11163240
- Erbb2 (erb-b2 receptor tyrosine kinase 2): Erbb2<tm1Cbm>/Erbb2<tm1Cbm> PMID:9637684
- Erbb3 (erb-b2 receptor tyrosine kinase 3): Erbb3<tm2Cbm>/Erbb3<tm2Cbm> PMID:9637684
- Fgfr1 (fibroblast growth factor receptor 1): Fgfr1<tm2Jrt>/Fgfr1<tm2Jrt> PMID:12514106; Fgfr1<tm10.1Sor>/Fgfr1<tm10.1Sor> PMID:26341559
- Folr1 (folate receptor alpha): Folr1<tm1Fnn>/Folr1<tm1Fnn> PMID:10508523
- Gata3 (GATA binding protein 3): Gata3<tm1Gsv>/Gata3<tm1Gsv> PMID:34383890
- Gbx2 (gastrulation brain homeobox 2): Gbx2<tm1.1Mrt>/Gbx2<tm1.1Mrt> PMID:15996652
- Hif1a (hypoxia inducible factor 1, alpha subunit): Hif1a<tm1Pec>/Hif1a<tm1Pec> PMID:14659802
- Med12 (mediator complex subunit 12): Med12<tm1Hsch>/Y PMID:20630950
- Nrg1 (neuregulin 1): Nrg1<tm2Cbm>/Nrg1<tm2Cbm> PMID:9637684; Nrg1<tm1Cbm>/Nrg1<tm1Cbm> PMID:9637684
- Pax3 (paired box 3): Pax3<tm1Buck>/Pax3<tm1Buck> PMID:21512107; Pax3<tm1Buck>/Pax3<Sp> PMID:14665670; Pax3<tm3(Pax7)Buck>/Pax3<tm3(Pax7)Buck> PMID:15132998; 3 more
- Pkn2 (protein kinase N2): Pkn2<tm1a(KOMP)Wtsi>/Pkn2<tm1a(KOMP)Wtsi> PMID:26774483
- Ripply3 (ripply transcriptional repressor 3): Ripply3<tm1Sjt>/Ripply3<tm1Sjt> PMID:21177346
- Sema3c (sema domain, immunoglobulin domain (Ig), short basic domain, secreted, (semaphorin) 3C): Sema3c<tm1.1Jra>/Sema3c<tm1.1Jra> PMID:11688556
- Sox10 (SRY (sex determining region Y)-box 10): Sox10<Dom>/Sox10<Dom> PMID:9425902; Sox10<Dom>/Sox10<+> PMID:9425902
- Tbx1 (T-box 1): Tbx1<tm1Pa>/Tbx1<tm1Pa> PMID:15652707; Tbx1<tm1Bld>/Tbx1<tm1Bld> PMID:11971873
- Tcof1 (treacle ribosome biogenesis factor 1): Tcof1<tm1Mjd>/Tcof1<+> PMID:15042714

Further genes annotated to more specific terms (11):
Adamts20, Efnb1, Hoxa1, Igsf3, Jun, Kdr, Kit, Phox2b, Ret, Specc1l, Zeb2
